# familial restrictive cardiomyopathy 6

Organism: Homo sapiens
Source: Alliance of Genome Resources disease annotations
Evidence codes: IAGP association of genotype and phenotype

A restrictive cardiomyopathy characterized by prenatal onset of severe restrictive cardiomyopathy predominantly involving the right ventricle, resulting in irreversible heart failure and early death that has material basis in compound heterozygous mutation in the KIF20A gene on chromosome 5q31.

Associated genes (1):
- KIF20A (kinesin family member 20A): implicated, IAGP

Identifier: DOID:0061025
Synonyms: KIF20A-RELATED CONDITION; RCM6; restrictive cardiomyopathy 6
Parent terms: is a autosomal recessive disease; is a restrictive cardiomyopathy
